Compound: BESONPRODIL
Species: Homo sapiens
Database: Probes & Drugs

Targets (7):
- GRIN1 (glutamate ionotropic receptor NMDA type subunit 1): biochemical pActivity 8.4; cellular pActivity 8.18
- GRIN2B (glutamate ionotropic receptor NMDA type subunit 2B): biochemical pActivity 8.4; cellular pActivity 8.18
- GRIN3B (glutamate ionotropic receptor NMDA type subunit 3B): biochemical pActivity 8.4; cellular pActivity 8.18
- GRIN2D (glutamate ionotropic receptor NMDA type subunit 2D): biochemical pActivity 8.4; cellular pActivity 8.18
- GRIN3A (glutamate ionotropic receptor NMDA type subunit 3A): biochemical pActivity 8.4; cellular pActivity 8.18
- GRIN2C (glutamate ionotropic receptor NMDA type subunit 2C): biochemical pActivity 8.4; cellular pActivity 8.18
- GRIN2A (glutamate ionotropic receptor NMDA type subunit 2A): biochemical pActivity 8.4; cellular pActivity 8.18
